Organism: Drosophila melanogaster
Source: Gene Ontology annotations
Aspect: molecular function
Evidence codes: ISS sequence or structural similarity

Genes annotated directly (2):
- Fmo-1: enables, ISS
- Fmo-2: enables, ISS

GO term: hypotaurine monooxygenase activity
Catalysis of the reaction: H+ + hypotaurine + NADPH + O2 = H2O + NADP+ + taurine.
Identifier: GO:0047822
Synonyms: hypotaurine dehydrogenase activity
Parent terms: is a oxidoreductase activity, acting on paired donors, with incorporation or reduction of molecular oxygen, NAD(P)H as one donor, and incorporation of one atom of oxygen
